Organism: Xenopus tropicalis
Source: Gene Ontology annotations
Aspect: cellular component
Evidence codes: IBA biological aspect of ancestor

Genes annotated directly: is active in, IBA (186):
ackr4, ada, ada.2, adgra3, agtr1, agtr2, aplnr, atp6ap2, bdkrb2, btn1a1l, btn2a2, btnl10.2 (prov), btnl2, btnl8, ccr10, ccr2, ccr3, ccr6, ccr7, ccr8, ccr9, cd200r1, cd200r1.2, cd22, cd226,
cd248, cd276, cd28, cd3e, cd3g, cd4, cd40, cd79a, cd79b, cd80, cd86, clec14a, cntfr, crlf1, csf2rb, csf3r, ctla4, cxcr2, cxcr3, cxcr4, cxcr5, efna5, epor, fas, fcer1g,
fcgr1, fcrl3, fcrl4, fcrlb, gfra1, gfra2, gfra3, gfra4, gfral, gpr25, hhla2, icoslg, il11ra, il13ra2, il21r, il2rb, il2rg, il4r, il6st, il7r, lepr, lifr, LOC100144947, LOC100485074, LOC100485233,
LOC100486763, LOC100488970, LOC100489117, LOC100489320, LOC100490516, LOC100490553, LOC100490649, LOC100490686, LOC100490728, LOC100490896, LOC100490989, LOC100491716, LOC100492877, LOC100493237, LOC100493956, LOC100494132, LOC100494293, LOC100494460, LOC100494525, LOC100494618, LOC100495215, LOC100495225, LOC100495229, LOC100495695, LOC100495868,
LOC100496024, LOC100496169, LOC100496351, LOC100496508, LOC100496639, LOC100496798, LOC100496873, LOC100496876, LOC100497039, LOC100497195, LOC100497613, LOC101731191, LOC101731430, LOC101731445, LOC101731855, LOC101732679, LOC101732815, LOC101732940, LOC101733331, LOC101733452, LOC101733514, LOC101733573, LOC101733623, LOC101733812, LOC101734387,
LOC105945166, LOC105945518, LOC105948225, LOC105948365, LOC108644486, LOC108644855, LOC108648274, LOC108648322, LOC116406481, LOC116406483, LOC116406581, LOC116406665, LOC116406732, LOC116406853, LOC116406856, LOC116406858, LOC116406859, LOC116406861, LOC116408942, LOC116409470, LOC116409657, LOC116412330, lrrc24, mhc1-uba1.2, mhc1-uba13,
mhc1-uba13.2, mhc1-uba13.3, mhc1-uba13.4, mhc1-uba13.5, mhc1-uba16.3, mhc1-uba5, mhc1-uba7.2, mhc1-uba7.3, mhc1-uba7.4, mhc1-uba7.5, mhc1-uca, mhc1-uda, mhc1-uea, mhc1a, mog, mpl, mr1l, ncib, osmr, pdcd1lg2, pecam1, prlr, rs1, rtn4rl2, rxfp4,
selp, sema7a, tfr2, tfrc, thy1, tnfrsf10b, tnfrsf11a, tnfrsf14, vtcn1, XB5949738, XB5960289

Further genes annotated to more specific terms (2):
lct, lct.2

GO term: external side of plasma membrane
The leaflet of the plasma membrane that faces the extracellular side of the cell, including any protein embedded in, attached to, or peripherally associated with it.
Identifier: GO:0009897
Synonyms: external leaflet of plasma membrane; outer surface of cytoplasmic membrane
Parent terms: is a side of membrane; part of plasma membrane; part of cell surface
Child terms with annotated genes: external side of apical plasma membrane (2)
